# Triple hit lymphoma

Organism: Homo sapiens
Source: DisGeNET, all sources
Class: Neoplastic Process

Score below 0.1, mostly text-mined (7):
BCL6 MYC BCL2 TCHH IGH MME TP53

UMLS: C4330265
